Phenotype: decreased energy expenditure
Species: Mus musculus
Database: Mouse Genome Informatics, Mammalian Phenotype annotations of single-gene genotypes
Description: decrease in the number of calories used per unit time or increase in weight gain for a given amount of food eaten
Identifier: MP:0004890
Synonyms: decreased energy efficiency; reduced energy expenditure
Parent terms: is a abnormal energy expenditure
Child terms with annotated genes: increased susceptibility to diet-induced obesity (81)

Genes whose perturbation gives this phenotype (45):
- Esr1 (estrogen receptor 1 (alpha)): Esr1<tm1Ksk>/Esr1<tm1Ksk> PMID:11070086
- Gpr26 (G protein-coupled receptor 26): Gpr26<tm1Yugs>/Gpr26<tm1Yugs> PMID:22815809
- Atp5if1 (ATP synthase inhibitory factor subunit 1): Atp5if1<em1Jpy>/Atp5if1<em1Jpy> PMID:34221868
- Hilpda (hypoxia inducible lipid droplet associated): Hilpda<tm1Xen>/Hilpda<tm1Xen> PMID:28739822
- Xaf1 (XIAP associated factor 1): Xaf1<em1Gaod>/Xaf1<em1Gaod> PMID:37384528
- Akr1b7 (aldo-keto reductase family 1, member B7): Akr1b7<tm1.1Anm>/Akr1b7<tm1.1Anm> PMID:22851578
- Nlrp3 (NLR family, pyrin domain containing 3): Nlrp3<tm1Bhk>/Nlrp3<tm1Bhk> PMID:28939830
- Nucks1 (nuclear casein kinase and cyclin-dependent kinase substrate 1): Nucks1<tm1.2Vter>/Nucks1<tm1.2Vter> PMID:24931609
- Bscl2 (BSCL2 lipid droplet biogenesis associated, seipin): Bscl2<tm1Geno>/Bscl2<tm1Geno> PMID:23680914
- Ceacam2 (CEA cell adhesion molecule 2): Ceacam2<tm1Snaj>/Ceacam2<tm1Snaj> PMID:20381490
- Ccar2 (cell cycle activator and apoptosis regulator 2): Ccar2<tm1Dac>/Ccar2<tm1Dac> PMID:26074075
- Nsun2 (NOL1/NOP2/Sun domain family member 2): Nsun2<tm1a(EUCOMM)Wtsi>/Nsun2<tm1a(EUCOMM)Wtsi> PMID:24652767
- Apoc3 (apolipoprotein C-III): Apoc3<tm1Unc>/Apoc3<tm1Unc> PMID:15734841
- Serpina3c (serine (or cysteine) peptidase inhibitor, clade A, member 3C): Serpina3c<em1Smoc>/Serpina3c<em1Smoc> PMID:35436587
- Opn3 (opsin 3): Opn3<tm2b(EUCOMM)Wtsi>/Opn3<tm2b(EUCOMM)Wtsi> PMID:31968245
- Il18 (interleukin 18): Il18<tm1Aki>/Il18<tm1Aki> PMID:17578927
- Npy2r (neuropeptide Y receptor Y2): Npy2r<tm1Pern>/Npy2r<tm1Pern> PMID:10502824
- Neu2 (neuraminidase 2): Neu2<em1Kyp>/Neu2<em1Kyp> PMID:35217678
- Ncor2 (nuclear receptor co-repressor 2): Ncor2<tm1Rev>/Ncor2<tm1Rev> PMID:19066220; Ncor2<Gt(RRM275)Byg>/Ncor2<+> PMID:20371609
- Sik2 (salt inducible kinase 2): Sik2<tm1Lex>/Sik2<tm1Lex> PMID:24898145
- Ces1g (carboxylesterase 1G): Ces1g<tm1Reli>/Ces1g<tm1Reli> PMID:22806626
- Tyk2 (tyrosine kinase 2): Tyk2<tm1Shmd>/Tyk2<tm1Shmd> PMID:23217260
- Ccdc198 (coiled-coil domain containing 198): Ccdc198<em1Iad>/Ccdc198<em1Iad> PMID:37248239
- Letmd1 (LETM1 domain containing 1): Letmd1<em1Mbp>/Letmd1<em1Mbp> PMID:34910916
- Socs2 (suppressor of cytokine signaling 2): Socs2<hg>/Socs2<hg> PMID:3957811
- Gyg1 (glycogenin 1): Gyg1<tm1a(KOMP)Wtsi>/Gyg1<tm1a(KOMP)Wtsi> PMID:28683291
- C2cd5 (C2 calcium-dependent domain containing 5): C2cd5<Gt(IST12020E4)Tigm>/C2cd5<Gt(IST12020E4)Tigm> PMID:29378832
- Clock (clock circadian regulator): Clock<m1Jt>/Clock<m1Jt> PMID:15845877
- Tbc1d4 (TBC1 domain family, member 4): Tbc1d4<tm1.2Arte>/Tbc1d4<tm1.2Arte> PMID:23078342
- Npy1r (neuropeptide Y receptor Y1): Npy1r<tm1Mnak>/Npy1r<tm1Mnak> PMID:9861026
- Dcaf11 (DDB1 and CUL4 associated factor 11): Dcaf11<tm1d(KOMP)Wtsi>/Dcaf11<tm1d(KOMP)Wtsi> PMID:38301772
- Fbn1 (fibrillin 1): Fbn1<em1Chop>/Fbn1<+> PMID:29106398
- Ctf1 (cardiotrophin 1): Ctf1<tm1Msd>/Ctf1<tm1Msd> PMID:21803294
- Gdf15 (growth differentiation factor 15): Gdf15<tm1Breit>/Gdf15<tm1Breit> PMID:23468844
- Nadk2 (NAD kinase 2, mitochondrial): Nadk2<tm1a(EUCOMM)Wtsi>/Nadk2<tm1a(EUCOMM)Wtsi> PMID:28923496
- Leap2 (liver-expressed antimicrobial peptide 2): Leap2<em1Jmz>/Leap2<em1Jmz> PMID:34428557
- Crtc1 (CREB regulated transcription coactivator 1): Crtc1<Gt(XK522)Byg>/Crtc1<Gt(XK522)Byg> PMID:18758446
- Npffr2 (neuropeptide FF receptor 2): Npffr2<tm1.1Hhzg>/Npffr2<tm1.1Hhzg> PMID:30413707
- Mc3r (melanocortin 3 receptor): Mc3r<tm1Butl>/Mc3r<tm1Butl> PMID:21984834
- Ffar4 (free fatty acid receptor 4): Ffar4<tm1Gdds>/Ffar4<tm1Gdds> PMID:22343897
- Ddit3 (DNA-damage inducible transcript 3): Ddit3<tm2.1Dron>/Ddit3<tm2.1Dron> PMID:24662293
- Adipor1 (adiponectin receptor 1): Adipor1<tm1Dgen>/Adipor1<tm1Dgen> PMID:17327425
- Foxo1 (forkhead box O1): Foxo1<tm2.1Dac>/Foxo1<tm2.1Dac> PMID:22055502
- Ndufa1 (NADH:ubiquinone oxidoreductase subunit A1): Ndufa1<tm1.1Nay>/Y PMID:28506826
- Csf2 (colony stimulating factor 2 (granulocyte-macrophage)): Csf2<tm1Mlg>/Csf2<tm1Mlg> PMID:16276414

Further genes annotated to more specific terms (63):
2010003K11Rik, Adipoq, Adra1b, Aida, Alkbh7, Ank2, Bbs12, Bco1, Becn2, C1ql4, Cartpt, Cbl, Ccl2, Cyp4x1, Dip2a, Fabp2, Fhip2b, Fndc5, Fto, Gfral, Gpr101, Gt(ROSA)26Sor, hlb349A, hlb52, Htr2c,
Igf2bp2, Kdm3a, Lcn2, Lep, Lepr, Lta, Mc4r, Mir10b, Mmp19, Nmur2, Npbwr1, Npy5r, Npy6r, Oma1, Osmr, Pcsk1, Pik3c2g, Pnliprp1, Pomc, Pon3, Ppara, Prdx5, Prkab2, Prlh, Ptgs2,
Rapgef3, Scg3, Sim1, Sirt3, Slc30a8, Sln, Snap25, Tlr5, Tmem18, Tnf, Trp53inp1, Vcp, Wdr13
